Organism: Rattus norvegicus
Source: miEAA, miRBase Chromosomes mature

microRNAs (6):
rno-miR-6328, rno-miR-219a-1-3p, rno-miR-877, rno-miR-327, rno-miR-219a-5p, rno-miR-678

microRNA set: Chromosome 20
